Organism: Homo sapiens
Source: Harmonizome dataset DISEASES Text-mining Gene-Disease Association Evidence Scores
Set type: disease
Association: gene-disease associations from automated text-mining of biomedical literature
Measurement: association by text-mining

Genes (11):
- SFRP2 (secreted frizzled related protein 2)
- KRT14 (keratin 14)
- CTNNB1 (catenin beta 1)
- SFRP5 (secreted frizzled related protein 5)
- SFRP4 (secreted frizzled related protein 4)
- WIF1 (Wnt inhibitory factor 1)
- AXIN2 (axin 2)
- AXIN1 (axin 1)
- SFRP1 (secreted frizzled related protein 1)
- DKK1 (dickkopf Wnt signaling pathway inhibitor 1)
- EGFR (epidermal growth factor receptor)

Gene set: esophageal basaloid squamous cell carcinoma
